Organism: Homo sapiens
Source: Enrichr library Rummagene signatures
Set type: gene sets mined from supplementary tables of open-access papers
Resource: https://rummagene.com/

Labelled up (117):
RILP, PTPRN, TMSB4X, MYT1, PSD, UGT2B11, NKX2-2, RASSF9, HLA-DRB4, SHMT1, RIPPLY2, HLA-DMB, PRSS22, MEIS3P1, VEPH1, HLA-DRB3, SBK1, PRSS21, MEIS3P2, PROM2, SCNN1A, GMNN, SPTBN4, NR6A1, RIMBP2,
GATM, DUSP26, PF4, HLA-DRB1, RGS11, TSPYL2, ZFP36L2, PPP1R14B, LGALS9, UGT2B4, KCNJ16, HLA-DQB1, KCNMA1, RAB26, IFITM2, UGT2B10, LGALS9C, GPR108, FZD8, MTFP1, LIN7B, PADI3, SYT7, MEIS3, HLA-DRA,
DNM2, SLC38A3, PYCARD, POU2F3, SIGIRR, LPCAT2, HSPG2, TMEM63A, RCC2, DUSP1, FGD2, EFNA1, SLC47A1, UGT2B15, NCK2, TMPRSS3, MUC20, PIGR, TXN, UGT2B7, KRT8, RGS3, GNAO1, SSH3, HLA-DOA,
WDR72, HLA-DQA1, DEFB1, SRF, UGT2B28, TUBB4A, HLA-DRB5, PSME1, TRIOBP, RUNDC3A, RGMA, UNC13A, MGAT4B, SPNS2, IER2, HLA-DQA2, TAX1BP3, TESC, GSTP1, TRIM6, ENPP2, RRAS, GSTK1, SLC47A2, SCHIP1,
PF4V1, IFITM3, SYP, LGALS9B, LARP1, UGT2B17, EPHB6, NFASC, WFS1, SV2A, EDN2, NEUROD1, TMEM139, RALY, GRB7, SFRP5, HLA-DQB2

Gene set: PMC6547541-13059 2019 1713 MOESM2 ESM.xlsx-Eig UP-Unnamed 18
Study: PMC6547541
